Gene set: Cowpox virus CPXV105 protein (gene: CPXV105 CDS)
Species: Homo sapiens
Database: Enrichr library Virus-Host PPI P-HIPSTer 2020
Set type: human proteins that interact, or are predicted to interact, with a virus or viral protein
Resource: http://phipster.org/

Genes (12):
ATP5F1A, BRCA1, GRB2, HDAC1, PAICS, SMAD3, SRC, STAT1, STAT3, TK1, TRIM28, VCP
